GO term: myo-inositol import across plasma membrane
Species: Schizosaccharomyces pombe
Database: Gene Ontology annotations
Description: The directed movement of myo-inositol from outside of a cell, across the plasma membrane and into the cytosol.
Identifier: GO:1904679
Synonyms: myo-inositol import into cell
Parent terms: is a polyol transmembrane transport; is a myo-inositol transport; is a import across plasma membrane
Aspect: biological process
Evidence codes: IBA biological aspect of ancestor; IGI genetic interaction; IMP mutant phenotype

Genes annotated directly (2):
- itr2 (plasma membrane myo-inositol transmembrane transporter): involved in, IMP PMID:9560432; IBA
- itr1 (myo-inositol transmembrane transporter Itr1): involved in, IGI with itr2 PMID:9560432; IBA
